Organism: Homo sapiens
Source: Enrichr library Rummagene transcription factors
Set type: gene sets mined from supplementary tables of open-access papers
Resource: https://rummagene.com/

Genes (248):
TMEM107, EIF4B, JPH2, ARHGAP42, LRCH1, HSPA4, MDM4, CLCN6, ARHGAP29, AUTS2, OPRM1, EVA1C, MSRA, WDR7, SOX6, PRDM16, RGS6, CACNB2, IGFBP7, GABBR1, NOS3, SH2B3, TASOR2, PRKAG1, ZAP70,
PPM1E, YES1, RNASEH2B, TM6SF1, MRAS, DNM3, PPL, INSR, CAPZA1, PDE8A, DBH, DENND2B, ZBTB38, CDK17, PIK3R3, SENP2, HOXB8, CSK, PDGFC, TRIP12, STARD6, FERMT2, HIVEP3, ZC3HC1, PLCB1,
PKHD1, NCOR2, ZNF462, IGF1, ENPEP, CPEB4, GRIFIN, CRB1, ACOX1, PTPRD, SPR, CACNA1D, PPP4R3B, MEF2A, PCNX3, PRKD3, MECR, GDPD3, DENND2A, SORBS3, FBN2, ADO, ARHGAP24, PLXNB2, BTBD3,
CTBP2, CENPP, PLEKHG1, GLIS3, FGD5, SSPN, PDP2, ZNF831, ADCY3, THADA, TNS1, ANO1, PLCE1, ZNF652, ZSCAN2, NUCB2, NPNT, DNAJB4, SYT1, RTN4, ACE, MEIS1, PDE5A, TERT, ADRB1,
BCAR3, JAZF1, STK38L, PDILT, TFAP2D, NIBAN2, MAST4, GUCY1A1, CD160, ATAD5, LCORL, BCAS3, USP4, PRDM6, FARP2, BDNF, PPP2R2D, SCN2A, FES, PREX1, APOLD1, ARHGEF25, GPATCH2, MMP14, HRH1,
SEMA4A, TFCP2L1, FOSL2, SBNO1, ZBTB10, AKR1B15, TGFB2, CDC25A, SDCCAG8, SVEP1, FGF5, SLC8A1, WDR90, ABHD17C, ZNF318, SYT7, BEND7, EPB41L2, LTBP2, POM121B, TBX2, NRXN1, NCOA7, SH3TC2, SLC39A8,
AKR1B10, DPEP1, PTK2, CELA2B, HRCT1, TMEM108, OR5B12, ATP2B1, HOXC4, ZMAT2, MTAP, LMO1, CABCOCO1, LRP4, PHTF2, CYP2C9, RAD52, PKD2L1, PRKD1, MKLN1, ADORA1, AMPD3, NRG4, HFE, CCDC141,
ZFAND2A, PRKAG2, UBE2D3, IRF6, MERTK, CASZ1, POM121C, MBNL2, IRF5, EBF2, SLCO3A1, HOXA3, LSP1, NSD3, MINDY4, RAPSN, CERS5, CCT6A, BMPR1B, BCL2, ZFAT, POLD3, MARK3, POLN, TOP3A,
GRM7, INPP5A, SNX31, KCNK3, BANK1, GPR20, STN1, KDF1, L2HGDH, AGT, CYP2C19, PHIP, NT5C2, FBXL19, THSD7B, SLC4A1AP, DGKH, RBFOX1, CYP27A1, PIEZO2, CYP2C18, XPR1, ERBB4, ARHGAP15, KDM4B,
CDKAL1, AKAP13, ODAD3, ACBD4, OR51E1, SWAP70, SKI, NFATC2, BMAL1, CELA2A, WNT3A, CMIP, FOXC1, GTF2B, GTF2I, PDE1A, MLF1, CCKBR, MECOM, PIAS1, ZNF692, MED8, POM121

Set: PMC9452874-40246 2022 406 MOESM3 ESM.xlsx-ARM HT ST18 Replicate Evangelou-Supplementary Material X Summary Statistics For Known HT GWS Signals In Our Dataset ST18
Study: PMC9452874
